GO term: cytoplasmic side of lysosomal membrane
Species: Xenopus tropicalis
Database: Gene Ontology annotations
Description: The leaflet of the lysosomal membrane that faces the cytoplasm, including any protein embedded in, attached to, or peripherally associated with it.
Identifier: GO:0098574
Synonyms: external leaflet of lysosomal membrane; external side of lysosomal membrane
Parent terms: is a cytoplasmic side of membrane; part of lysosomal membrane
Aspect: cellular component
Evidence codes: IBA biological aspect of ancestor; ISS sequence or structural similarity

Genes annotated directly (5):
- litafd (LITAF domain containing): is active in, IBA
- cdip1 (cell death-inducing p53 target 1): located in, ISS | is active in, IBA
- borcs5 (BLOC-1 related complex subunit 5): located in, ISS | is active in, IBA
- LOC101730868 (lipopolysaccharide-induced tumor necrosis factor-alpha factor homolog): is active in, IBA
- litaf (lipopolysaccharide-induced TNF factor): located in, ISS | is active in, IBA
